# ESCRT-0 complex

Organism: Mus musculus
Source: Gene Ontology annotations
Aspect: cellular component
Evidence codes: IBA biological aspect of ancestor; IEA electronic annotation; ISO sequence orthology

A protein complex required for the recycling of Golgi proteins, formation of lumenal membranes and sorting of ubiquitinated proteins into those membranes. This complex includes Vps1p and Hse1p in yeast and the Hrs and STAM proteins in mammals.

Genes annotated directly (3):
- Hgs (HGF-regulated tyrosine kinase substrate): part of, IEA; ISO
- Stam (signal transducing adaptor molecule (SH3 domain and ITAM motif) 1): part of, IBA; IEA; ISO
- Stam2 (signal transducing adaptor molecule (SH3 domain and ITAM motif) 2): part of, IEA

Identifier: GO:0033565
Synonyms: Hrs/STAM complex; Vps27p-Hse1p complex
Parent terms: is a ESCRT complex
